# AS5

Organism: Caenorhabditis elegans
Source: Alliance of Genome Resources curated wild-type expression

Ventral cord motor neuron, innervates dorsal muscles, no ventral counterpart

Genes expressed here (33):
- ace-2 (Carboxylic ester hydrolase): (Nematoda Life Stage, in situ reporter) PMID:26705699
- ceh-100 (Homeobox domain-containing protein): (L4 larva Ce, expression assay) PMID:32814896
- ceh-13 (Homeobox protein ceh-13): (L4 larva Ce, in situ reporter) PMID:32814896
- ceh-18 (Homeobox protein ceh-18;POU domain protein): (L4 larva Ce, in situ reporter) PMID:32814896
- ceh-20 (Homeobox protein ceh-20): (L4 larva Ce, expression assay) PMID:32814896
- ceh-21 (Homeobox protein ceh-21): (L4 larva Ce, in situ reporter) PMID:32814896
- ceh-30 (Homeobox protein ceh-30): (L4 larva Ce, in situ reporter) PMID:32814896
- ceh-38 (Homeobox protein ceh-38;One cut domain family member): (L4 larva Ce, in situ reporter) PMID:32814896
- ceh-39 (Homeobox protein ceh-39): (L4 larva Ce, in situ reporter) PMID:32814896
- ceh-41 (Homeobox domain-containing protein): (L4 larva Ce, in situ reporter) PMID:32814896
- ceh-44 (Homeobox protein cut-like ceh-44): (L4 larva Ce, expression assay) PMID:32814896
- ceh-48 (One cut domain family member): (L4 larva Ce, in situ reporter) PMID:32814896
- ceh-58 (Homeobox domain-containing protein): (L4 larva Ce, expression assay) PMID:32814896
- ceh-74 (Homeobox domain-containing protein): (L4 larva Ce, in situ reporter) PMID:32814896
- ceh-82 (Homeobox domain-containing protein): (L4 larva Ce, in situ reporter) PMID:32814896
- ceh-88 (Homeobox domain-containing protein): (L4 larva Ce, in situ reporter) PMID:32814896
- ceh-89 (Homeodomain-only protein): (L4 larva Ce, expression assay) PMID:32814896
- cho-1 (High-affinity choline transporter 1): (Nematoda Life Stage, in situ reporter) PMID:26705699
- coq-8 (Atypical kinase coq-8, mitochondrial): (Nematoda Life Stage, in situ reporter) PMID:16412698
- lin-39 (Homeobox protein lin-39): (L4 larva Ce, in situ reporter) PMID:32814896; (Nematoda Life Stage, expression assay) PMID:31902393; 1 more
- lin-41 (Protein lin-41): (Nematoda Life Stage, expression assay) PMID:35622497
- mab-5 (Homeobox protein mab-5): (Nematoda Life Stage, in situ reporter) PMID:35226663; (L4 larva Ce, in situ reporter) PMID:32814896
- nmgp-1 (Neuronal Membrane GlycoProtein): (adult hermaphrodite Ce, in situ reporter) PMID:34816431
- nsy-7 (Transcription factor nsy-7): (L4 larva Ce, in situ reporter) PMID:32814896
- unc-17 (Vesicular acetylcholine transporter unc-17): (Nematoda Life Stage, in situ reporter) PMID:26705699
- unc-3 (Transcription factor unc-3): (Nematoda Life Stage, expression assay) PMID:31902393
- unc-4 (Homeobox protein unc-4): (L4 larva Ce, expression assay) PMID:32814896
- unc-53 (Adapter protein unc-53;Calponin-homology (CH) domain-containing protein): (Nematoda Life Stage, in situ reporter) PMID:12091307
- unc-55 (Nuclear hormone receptor unc-55): (Nematoda Life Stage, in situ reporter) PMID:23376536
- unc-62 (Homeobox protein unc-62): (L4 larva Ce, in situ reporter) PMID:32814896
- unc-8 (Degenerin unc-8): (Nematoda Life Stage, in situ reporter) PMID:33378642
- zag-1 (Zinc finger E-box-binding homeobox protein zag-1): (L4 larva Ce, in situ reporter) PMID:32814896
- zfh-2 (Zinc Finger and Homeobox;Zinc finger homeobox protein 4;Zinc finger protein): (L4 larva Ce, expression assay) PMID:32814896

Identifier: WBbt:0003911
Parent terms: is a ventral cord neuron; is a AS neuron
